HLX (H2.0 like homeobox)
Homo sapiens, ChEA3 tissue library, urinary

Content: genes co-expressed with the factor in samples of this tissue

Co-expressed genes (300):
ZNF366, FLI1, RP11-693N9.2, MARCHF3, NECTIN4-AS1, PDE2A, DLL4, RP11-402J7.2, ELMO1, AC069368.3, MEF2C, KRT8P46, TXLNB, SLC12A5, OR7A17, NCOR1P1, MATN1, GLUD2, RP11-364L4.1, CEP295NL, PDE4B, RP13-93L13.2, PABPC1L2A, TM6SF1, RP11-12A20.7,
SSX13P, CCN5, AC009487.6, AKR1B10P2, TUBAP2, GRK5, FAM216B, VSTM2A, UBE2D3P2, GOLGA2P11, FBXO40, HSPD1P1, PFN1P10, AC012066.1, SSX5, RPL7P11, PPP1R2P6, SEC63P1, CD300E, PLA2G7, RP11-673E1.3, RP11-603J24.9, DRC5, CD180, PIP5K1P1,
HSP90AB3P, ST13P10, RP1-130L23.1, RP11-157L3.11, MTRNR2L10, CSNK2A3, RP11-330M2.4, THAP12P9, HNRNPMP1, CHRNA2, NR2E1, S1PR1, RP3-393P12.1, AL596220.1, CYLC2, PRKAR1AP1, SPATA2P1, GOLGA6L7, HNRNPA3P6, TREML2, GPS2P1, OR7E162P, AC016712.2, HNRNPA3P15, CR1L,
FAM180B, ACTG1P17, TNFRSF13B, HNRNPA1L3, RP11-128B16.5, EIF4A1P10, RP11-168J18.6, CYCSP52, AL138479.3, ARHGEF15, CLEC1A, CACNG3, HLA-F, SERBP1P3, EIF2S2P4, RPL13AP3, AC009413.2, FKBP1C, HOXB13, RP11-57K17.1, RP4-682C21.2, RP11-275F13.3, EIF4BP7, CDC27P2, HIPK1,
POLR2MP1, SC22CB-1E7.1, EEF1A1P7, USP9YP21, TMEM229A, PTMAP2, RP11-1109M24.14, CD40LG, MTCO1P53, PFN1P1, RP11-548K12.1, HNRNPA3P1, CDC42P6, R3HDM2P2, C10orf71, RP1-319M7.2, KASH5, AC007238.1, BCL6B, DIPK1C, RBM8B, PDIA3P1, CLUHP6, PTMAP8, PLEKHA3P1,
RPL37AP8, RP11-344P13.3, INKA2, ARHGAP31, HMGB3P20, SUMO4, CTB-52I2.4, TAC4, NPM1P6, NDUFB5P1, RP11-641C17.1, C10orf53, RP4-592A1.2, YWHAEP5, RPL23AP35, GPX6, RP11-350E12.5, RAP1AP, RP11-514O12.4, HSP90AA5P, CLRN1, RP11-181C21.4, RPS19P1, PTENP1, EIF4BP6,
EIF3FP3, PDCD6IPP1, RP11-480I12.2, KRT26, NACA3P, RPL23AP37, PRKXP1, NHSL2, DNAJB1P1, RP11-440K22.1, RPL30P2, IL5RA, DHX9P1, ATP5MGL, RP11-51O6.1, DAZAP2P1, PMP2, BTBD6P1, CCDC13, RP11-144C15.1, FTH1P1, RP11-161H23.10, HNRNPA1P46, KRT8P24, UBBP1,
LY6G6E, HSP90AB7P, RP11-385M4.2, AC005795.1, GOLM2P1, CTD-2179L22.1, RP11-23F23.3, ISCA1P1, RPL4P4, RAB6D, RPS4XP3, UBBP3, GOT2P2, PTMAP1, AC079150.2, RP11-548K12.2, NPM1P43, WWP1P1, PAX5, RPL7AP66, ACTG1P9, HNRNPA1P8, HSP90AA6P, RPL5P29, CTB-95D12.1,
SAP30, SNX20, SEPTIN7P7, RP11-490K7.1, ELL2P1, VEZF1P1, CTNNA1P1, CALM2P2, RP11-325P15.2, RPS4XP19, TTBK1, RPLP1P11, RP11-295H24.3, POTEJ, NUCKS1P1, ALDOAP2, ACTG1P21, MTRNR2L13, FASLG, FAM133DP, CLIC4P1, RPL10P1, GRK6P1, RBBP4P2, SERBP1P6,
KRT18P4, UBBP4, RPS7P11, RP11-538P18.1, RP11-746M1.8, WASF4P, CTC-756D1.1, ACTBP2, POTEKP, RP4-791C19.1, RP11-585F1.8, RP11-229A12.2, RBMXP4, RP11-488L18.1, UBE2NL, ABCF2P1, DMRT1, SEPTIN7P8, RPL4P3, HSP90B2P, PTGES3P1, RP11-438L7.3, RPL17P51, RP11-386M24.4, AC013470.6,
ACTBP11, RPL7L1P12, CALM2P3, RP11-126D17.1, BRWD1P2, RPS17P2, NUDT4B, NUDT4P2, DPP3P1, CNRIP1, AC091654.7, RPS4XP10, SDC4P, PRR13P4, BTBD10P1, RPL24P4, RP11-154D3.1, H3-5, CTC-512J14.7, RP11-329A14.2, AC125238.2, EEF1A1P29, RP11-147K6.2, RAP1BP1, HS6ST1P1,
RPL23AP66, AC111200.7, RP11-676M6.1, AC068137.13, EEF1A1P12, RP11-252I13.1, RP11-343B5.1, KCNK10, PTP4A1P2, RPL35P5, UBE2Q2P10, HSPA1L, RIOK3P1, RP11-641A6.5, RP11-110J1.2, RP3-406A7.3, HNRNPA1P64, AC104076.2, RP11-672L10.5, RPL17P20, DPH3P1, MSNP1, ACTBL2, SMAD1, CTB-85P21.1
